Mismatch repair Mus musculus WP1257
Mus musculus, Enrichr library WikiPathways 2016

Set type: genes taking part in a curated pathway
Resource: http://www.wikipathways.org/index.php/Download_Pathways

Genes (9):
Exo1, Msh6, Msh2, Pold1, Rpa1, Lig1, Mlh1, Rfc1, Pcna
